# TG(18:1(9Z)/16:0/20:3n6)

Organism: Homo sapiens
Source: Harmonizome dataset HMDB Metabolites of Enzymes
Set type: metabolite
Association: protein-metabolite associations by manual literature curation
Measurement: association by literature curation

Genes (34):
APOA1 APOA4 APOA5 APOB APOC3 APOE CD36 CEL CES1 CETP CPT1A CPT1B CPT2 DGAT1 DGAT2 LIPA LIPC LIPE LIPF LIPG LPL MGLL MOGAT1 MOGAT2 MOGAT3
MTTP P4HB PLB1 PNLIP PNLIPRP1 PNLIPRP2 PNPLA3 PNPLA4 SLC27A1

Link: http://www.hmdb.ca/metabolites/HMDB49749
